Organism: Homo sapiens
Source: Enrichr library Rummagene signatures
Set type: gene sets mined from supplementary tables of open-access papers
Resource: https://rummagene.com/

Labelled up (673):
SYNRG, ZNRF2, RAB27A, CACYBP, ARRDC3, IL18RAP, NCOA2, GZMA, HSD17B7, EOMES, TBC1D5, MCOLN2, IQGAP2, NOP58, VAV3, KMT2A, PDZD8, CASD1, ELF1, HHAT, L3MBTL3, TRAT1, UBAC2, KLRG1, CDC14A,
GABARAPL1, ACAP1, ADAMTS6, IL12RB2, IL15, PPP6R3, ATF7IP, GPR171, SEPTIN6, GFPT1, ATP11B, ITGA4, ZNG1C, PIK3R1, DPY19L2P2, A2M, STAT4, PLEKHA5, MSN, PIK3CG, STK10, DNAJA4, SARAF, AKNA, TANK,
ANXA1, CCNL1, DOCK2, IL18R1, TNKS, RNF115, CDK17, SLC25A26, BLK, STIP1, DLG1, CD47, WASHC2C, ARID4B, GNAO1, AOAH, SDHA, SEPTIN7, APBB1IP, CAMK4, NSF, TPRG1, ITGAL, ZC3HAV1, STK4,
MYBL1, PPP1R2, RAP1B, FRMPD3, KMT2E, PDE4B, ARHGAP35, CBLB, RASGRP1, TUT4, GNAS, APOBEC3D, STARD9, HERC1, TNFAIP8, NAP1L4, RASA1, STYK1, FNBP1, SETD2, KLRC4, TNRC6C, AKT3, TOP2B, EIF4E3,
SFI1, ZZEF1, SLC2A14, PLXDC1, CLDND1, DNAJB6, METTL15P1, KMT2C, PARP8, KLF6, NEO1, GPR155, SLC4A10, SGCD, PCNX2, APOBEC3H, DGKH, BIRC6, MAP4K5, TBC1D2B, CEMIP2, CMC1, NAA16, RRAS2, TG,
TENT4B, CCDC88C, ODF2L, TIGIT, USP42, RNF19A, PPP2R2A, JAKMIP1, USP3, FBXO32, PTPRJ, WHRN, APBA2, IRAG2, TSPYL2, PTPN4, AKIRIN2, SAMD3, RBL2, SPOPL, GPD1L, ZCCHC7, RAB11A, KIAA1671, PDGFD,
RNF145, GZMK, EPB41, TBL1X, VPS26B, MAPRE2, B4GALT5, HIP1, TOX, GPR174, EZH1, LPIN1, SLAIN1, MDFIC, ARHGAP25, SMCHD1, DPY19L2, ZNF644, OTULIN, TRA2A, ST6GAL1, SYNM, PAN3, TRPV2, IFNGR1,
PPP1R13B, RABGAP1L, FOXN3, CLK1, SENP7, ZMYM2, YPEL1, ELOVL5, STRBP, LPIN2, GRAP2, SEC24B, ETS1, G3BP2, THEMIS, OPRM1, TNKS2, XPNPEP1, USP25, MGAT4A, NLRP1, BCAS2, BRWD1, DDHD1, H2AC8,
MBOAT1, KDM6A, RELL1, SKAP1, CNOT6L, PTPRC, IKZF3, NFATC2, CD2, ATXN1, B4GALT1, CCNY, SUCLG2, IFNG, DPY19L1, TOP1, FBXO33, NR3C1, ABCD2, ITSN2, CD53, ZNG1B, EPS15, KANSL1, STIM2,
TRIM26, CADM1, JMJD1C, ZNF683, GNA13, RASGRF2, CASK, FASLG, CYTIP, ASAP1, DEDD2, CD200R1L, KLRC1, CRTAM, AUH, HERPUD2, TSC22D1, KLRD1, FCHSD2, KLRC2, TAF15, USP15, RESF1, INPP4B, BABAM2,
ZEB1, WNK1, RICTOR, CEP85L, MXD4, PPP3CC, STK39, SLC2A3, STK17B, XPO6, PRKCQ, PCNX1, GPBP1, ZCCHC2, EMB, GATAD2B, ATM, ARHGAP26, SLAMF7, FYCO1, LRCH3, USP28, PLCXD2, CCSER2, SEMA4D,
HELB, PREX1, RAPGEF2, USP24, MRPL1, QTMAN, PLEKHG1, GMDS, PZP, KDM2B, CMIP, MAML2, FYB1, PYHIN1, CRYBG2, RFTN1, PAFAH1B1, CD44, LY9, MPHOSPH9, PTP4A2, TRERF1, ZHX2, PHACTR2, SLAMF6,
FTO, CHPT1, DPY19L2P1, MIA3, LGR6, GAB3, NCK2, TTC3, LTK, RSRC1, CD200R1, ZNF831, DOCK8, MBNL2, ATRX, CNOT4, VPS13C, PIK3AP1, DUSP2, SFMBT2, WASHC2A, METTL15, ARL15, EZR, ADAMTS17,
YWHAB, TENT5C, NUGGC, KLF12, PDCD4, LYAR, STOM, EIF4E, PRIM2, ZFAND3, CLASP1, HIVEP2, RUNX3, PRKCB, ATP8A1, RAP1BL, PRKCH, RFX3, ABHD3, RASA2, LEPROTL1, STT3B, NIN, TBL1XR1, APOBEC3F,
KIF2A, PAM, NAA50, FAM13B, JAK1, ARAP2, PICALM, CD69, SGMS1, SENP6, EXOC2, LCORL, KLRC4-KLRK1, LAG3, FBXW7, PIAS1, PAIP1, ABCB1, PARD6G, STAMBPL1, OGA, TTC39C, PTGDR, ZNG1E, MTFR1,
PPP2R2B, ZNG1F, MSI2, PLCB1, KLRK1, MBD5, PDE7A, GBP3, ARHGAP15, FYN, ZDHHC20, BICDL1, HSPD1, ADA, RAPGEF1, PPM1B, MAPK1, TSPAN5, TBC1D22A, IKZF1, PLXNC1, SLC16A7, TAGAP, DENND4A, BBX,
HSPA8, ITGAE, GML, SRSF7, PIGF, E2F3, KIF13B, ABR, SACM1L, PPP1R2P1, JAKMIP2, ELL, MPP7, TERF2IP, ARIH1, LITAF, SIRAL2, HERC4, HAGHL, KIF21A, COLGALT2, DNAJB1, SYAP1, GBP2, PDE3B,
SLA2, PPP1R15A, RFX7, PCGF5, XPC, GSPT1, INPP4A, SPPL3, INSYN2B, APMAP, GLS, USP36, RTCA, AZI2, AAK1, PTGES3, SGPL1, LRBA, CLIP4, CRIM1, PCED1B, RAB8B, SUPT3H, TTC13, UTRN,
ITGA1, CCNH, PHC3, NELFCD, ADAM22, CHST11, DGKD, TAFA1, TNIP3, H2BC26, HSPA1A, MNAT1, RPS6KA3, SLC7A5, CDYL2, RALGAPA1, DNAJA1, NIPBL, MBNL1, BTBD9, SCRG1, TBL1Y, MLLT3, SLFN12L, PPP3CA,
ANKRD44, RNF149, GNG2, RAB3GAP2, NBAS, PPP2R5C, SLFN12, APOBEC3B, DAPK2, NIBAN1, CAND1, CCT4, ZNG1A, CELF2, PRKCI, OFD1, NCOR1, MPZL3, TBC1D32, DOP1A, ARID5B, ID2, TC2N, DHX36, PRKACB,
CGGBP1, TERF1, SNRK, AUTS2, CDC42SE2, HSP90AB3P, GGA2, PPP1R2B, ZBTB20, CRYBG1, GALNT11, DDX17, ZC4H2, WAC, TCP1, CHORDC1, CD8B, CCDC91, HSPH1, MAP3K5, KIZ, HSP90AA4P, TNRC6B, SNTB1, WDR48,
GBP1, PPP1R12A, KLHL24, SIK3, HNRNPA3, VWA8, SMYD3, SIDT1, ZNF407, FOXP1, ADAT1, CUL5, KDM4C, DYM, INPP5D, PUM1, CCND3, PRDM2, ST3GAL1, SOS1, PPP2R5A, PDK3, PARVG, ATOSA, DNAI3,
DYRK1A, SIPA1L1, RAB9A, TBCD, PSTPIP1, DNAJC1, LYST, JAML, SSH2, MVB12B, IPCEF1, TMPRSS3, HNRNPLL, SLC4A4, CXCR4, LSM14A, VPS37B, ITCH, FUBP1, EML4, DENND1B, RAP1A, CAMKMT, GPRIN3, SMARCA2,
DZIP3, APOBEC3G, TTC39B, TAF3, ZFAND6, TNFAIP3, SLF1, KAT6A, RAP1GDS1, TCF12, SYTL3, CCL5, TMEM181, NR3C2, CD8A, IKZF2, USP34, RORA, SLC38A1, PPM1K, UBN2, TRPC4AP, MYLIP, CATSPERB, MAP2K6,
SYTL2, CD8B2, TGFBR2, ZFYVE28, NCOA1, SRGN, PITPNC1, TRAPPC9, HSPA1B, OXNAD1, STIM1, NUDT19, GLCCI1, HSP90AB1, ARID1B, BCLAF1, MCTP2, RIN3, TRA2B, TSHZ1, HSP90AA1, SLC2A13, RUNX2, OGT, RAB12,
YTHDC1, DHX9, PIP4K2A, UBR2, PRKCE, PTK2B, LRRC14, CYRIB, PTPN22, WIPF1, BCL11B, GABARAPL3, H2AC4, ATG16L1, LCP1, HNRNPA2B1, CAPZA1, CYTH3, SLBP, MNDA, CD96, RNF216, PPP1R16B, CLEC2D, BORCS5,
NEK7, UST, SESN1, TBC1D1, DPYD, ERN1, REV3L, USP9X, PLCL2, RAB18, SAMSN1, SNX13, XPO4, ANKRD11, SCML4, PSME4, MMP25, MTR, CD3G, KYAT3, ETNK1, DTHD1, NECTIN3

Gene set: PMC7924267-media-19.xlsx-up 3-Feature
Study: PMC7924267
